Organism: Homo sapiens
Source: Harmonizome dataset Pathway Commons Protein-Protein Interactions
Set type: interacting protein
Association: protein-protein associations from low-throughput or high-throughput protein-protein interaction data
Measurement: association by data aggregation

Genes (161):
ACIN1, ALMS1, ALYREF, APP, AQR, BCAS2, BCLAF1, C1orf35, CASC3, CCDC9, CD81, CDC40, CDC5L, CHTOP, CLASRP, CPSF6, CRNKL1, CWC15, CWC22, DDX17, DDX21, DDX39A, DDX39B, DDX3X, DDX46,
DDX50, DGCR8, DHX15, DHX8, DIDO1, DROSHA, EED, EFTUD2, EIF4A3, ELAVL1, ERH, FMR1, FYTTD1, H1-2, H2AC1, H2AC7, H2BC7, H3-4, H4C6, HNRNPC, HNRNPCL1, HNRNPF, HNRNPH1, HNRNPH2, HNRNPM,
HNRNPU, HSPA1B, IGSF8, ILF2, ILF3, KRT1, KRT14, KRT16, KRT9, LUC7L, LUC7L2, LUC7L3, MAGOH, MAGOHB, MATR3, NOP2, NUDT21, PABPC1, PABPC4, PAN2, PCBP1, PGAM5, PLRG1, PNN, PPIE,
PPIG, PRMT1, PRP4K, PRPF19, PRPF8, PYM1, RALY, RBBP6, RBM22, RBM39, RBM8A, RNPS1, RPL10, RPL13, RPL13A, RPL15, RPL17, RPL18, RPL19, RPL21, RPL24, RPL26, RPL26L1, RPL28, RPL3,
RPL4, RPL6, RPL7, RPL7A, RPL8, RPS11, RPS24, RPS3, RPS6, RPS8, RPS9, SAP18, SCAF1, SF3A1, SF3B1, SF3B2, SF3B3, SLC25A5, SNRNP200, SNRNP40, SNRNP70, SNRPA, SNRPB, SNRPC, SNRPD1,
SNRPD3, SNW1, SON, SREK1, SRPK1, SRPK2, SRPK3, SRRM1, SRRM2, SRSF1, SRSF10, SRSF12, SRSF2, SRSF3, SRSF4, SRSF6, SRSF7, SRSF9, SUZ12, THRAP3, TJP2, TRA2A, TRA2B, TUBA1B, U2AF1,
U2AF2, UBC, VIM, XAB2, YBX1, YBX3, YTHDC1, YWHAZ, ZC3H11A, ZC3H13, ZC3H14

Gene set: SRSF8
serine/arginine-rich splicing factor 8. This gene encodes a member of a family of proteins containing a ribonucleoprotein (RNP)-type RNA binding motif and a carboxyl-terminal arginine-serine-rich (RS) domain. The encoded protein functions as a pre-mRNA splicing factor. There is a pseudogene for this gene on chromosome 7. Alternative splicing results in multiple transcript variants. [provided by RefSeq, Jun 2013] (NCBI Entrez Gene Database, 10929)
Link: http://www.ncbi.nlm.nih.gov/gene/10929
